Organism: Gallus gallus
Source: miEAA, miRBase Seed family mature

microRNAs (1):
- gga-miR-757

microRNA set: CAGAGCU
